# endoderm

Organism: Danio rerio
Source: Alliance of Genome Resources curated wild-type expression
Aspect: zebrafish anatomy

Genes expressed here (182):
- ptger2a: (Segmentation:5-9 somites, RNA in situ) PMID:24530296
- lcp1: (Segmentation:26+ somites, RNA in situ) PMID:19297410
- bmp6: (Segmentation:10-13 somites, RNA in situ); (Segmentation:26+ somites, RNA in situ); 5 more
- lnx2b: (Hatching:Long-pec, RNA in situ) PMID:26392552
- jag1b: (Pharyngula:Prim-5, RNA in situ) PMID:17059815
- rbpms2b (RNA binding protein, mRNA processing factor 2b): (Segmentation:20-25 somites, RNA in situ); (Pharyngula:Prim-5, RNA in situ); 1 more
- gata6: (Segmentation:5-9 somites, RNA in situ); (Segmentation:10-13 somites, RNA in situ); 19 more
- pak2a: (Hatching:Long-pec, RNA in situ) PMID:17715297
- gdf6a: (Segmentation:20-25 somites, RNA in situ); (Pharyngula:Prim-5, RNA in situ) PMID:12413901; 7 more
- smc2: (Hatching:Long-pec, RNA in situ) PMID:34572426
- bmper: (Pharyngula:Prim-5, RNA in situ) PMID:16439480
- gstp1.2: (Segmentation:20-25 somites, RNA in situ); (Pharyngula:Prim-5, RNA in situ); 1 more
- foxa1: (Pharyngula:Prim-15, RNA in situ) PMID:18804112; (Segmentation:10-13 somites, RNA in situ); 23 more
- ddb1: (Hatching:Long-pec, RNA in situ) PMID:26225764
- wnt5b: (Segmentation:14-19 somites, RNA in situ) PMID:25992545
- gata5: (Gastrula:90%-epiboly, RNA in situ) PMID:10580005; (Gastrula:90%-epiboly, RNA in situ); 20 more
- sox32: (Gastrula:75%-epiboly, RT-PCR) PMID:31291647; (Segmentation:5-9 somites, RNA in situ); 41 more
- rest: (Pharyngula:High-pec, RNA in situ) PMID:20122919
- lnx2a: (Pharyngula:Prim-5, RNA in situ) PMID:26392552
- nkx2.2a: (Segmentation:10-13 somites, RNA in situ) PMID:17335795
- zfp36l1a: (Segmentation:14-19 somites, RNA in situ); (Pharyngula:Prim-5, RNA in situ); 2 more
- flrt3: (Gastrula:90%-epiboly, RNA in situ); (Segmentation:5-9 somites, RNA in situ); 7 more
- lmo4la: (Gastrula:75%-epiboly, RNA in situ); (Gastrula:Shield, RNA in situ); 7 more
- hsd17b10: (Segmentation:14-19 somites, RNA in situ)
- mycn: (Pharyngula:Prim-5, RNA in situ) PMID:15661639
- pak2b: (Hatching:Long-pec, RNA in situ) PMID:17715297
- nr6a1a: (Pharyngula:Prim-5, RNA in situ) PMID:41733738
- ly97.3: (Segmentation:5-9 somites, RNA in situ) PMID:30149151
- ackr3a: (Gastrula:75%-epiboly, RNA in situ) PMID:31156639
- capn3a: (Hatching:Long-pec, RNA in situ) PMID:30944473; (Pharyngula:Prim-5, RNA in situ) PMID:30944473; 3 more
- arl4ca: (Pharyngula:Prim-5, RNA in situ); (Segmentation:26+ somites, RNA in situ); 2 more
- pdx1: (Segmentation:14-19 somites, RNA in situ) PMID:18410733; (Segmentation:14-19 somites, RNA in situ) PMID:26845333; 3 more
- traf4a: (Segmentation:5-9 somites, RNA in situ) PMID:15749085; (Segmentation:14-19 somites, RNA in situ) PMID:15749085
- shha: (Pharyngula:Prim-25, RNA in situ) PMID:26354419; (Pharyngula:Prim-25, RNA in situ) PMID:22185793; 6 more
- tgfb3: (Pharyngula:Prim-5, RNA in situ)
- nme4: (Gastrula:Germ-ring, RNA in situ); (Gastrula:90%-epiboly, RNA in situ); 4 more
- pdgfab: (Segmentation:14-19 somites, RNA in situ) PMID:28098558
- coro2aa: (Pharyngula:Prim-5, RNA in situ); (Segmentation:20-25 somites, RNA in situ); 1 more
- col7a1l: (Segmentation:20-25 somites, RNA in situ); (Segmentation:26+ somites, RNA in situ); 1 more
- onecut1: (Segmentation:14-19 somites, RNA in situ)
- zgc:64106: (Segmentation:14-19 somites, RNA in situ)
- nav3 (neuron navigator 3): (Pharyngula:Prim-25, RNA in situ) PMID:21471154; (Pharyngula:Prim-5, RNA in situ) PMID:21471154; 5 more
- foxa3: (Pharyngula:Prim-15, RNA in situ) PMID:30773582; (Pharyngula:Prim-15, RNA in situ) PMID:22292055; 31 more
- sb:cb1091: (Segmentation:1-4 somites, RNA in situ); (Segmentation:5-9 somites, RNA in situ); 1 more
- phlda3: (Segmentation:20-25 somites, RNA in situ) PMID:19442542
- cyp26a1: (Segmentation:10-13 somites, RNA in situ); (Segmentation:20-25 somites, RNA in situ); 5 more
- ptges3a: (Segmentation:14-19 somites, RNA in situ) PMID:15576635
- furina: (Pharyngula:Prim-25, RNA in situ) PMID:23935514; (Hatching:Long-pec, RNA in situ) PMID:23935514
- sdc2 (syndecan 2): (Pharyngula:Prim-15, RNA in situ) PMID:14592839; (Segmentation:14-19 somites, RNA in situ) PMID:14592839; 2 more
- nr6a1b: (Pharyngula:Prim-5, RNA in situ) PMID:41733738
- bmp2b: (Segmentation:26+ somites, RNA in situ); (Segmentation:20-25 somites, RNA in situ); 3 more
- lratb.1: (Hatching:Long-pec, RNA in situ) PMID:17098734
- slc34a2aas: (Hatching:Long-pec, RNA in situ) PMID:28542524; (Pharyngula:Prim-5, RNA in situ) PMID:28542524; 1 more
- glud1b: (Segmentation:5-9 somites, RNA in situ)
- gata4: (Segmentation:20-25 somites, RNA in situ) PMID:10545242
- sfrp1b: (Pharyngula:Prim-5, RNA in situ) PMID:16545988
- runx3 (RUNX family transcription factor 3): (Hatching:Long-pec, RNA in situ) PMID:17013873
- smarcad1a: (Segmentation:20-25 somites, RNA in situ) PMID:34296799
- agr2: (Pharyngula:Prim-25, RNA in situ) PMID:17175205; (Hatching:Long-pec, RNA in situ) PMID:17175205
- selenbp1: (Pharyngula:Prim-5, RNA in situ) PMID:29738878
- mgme1: (Pharyngula:Prim-5, RNA in situ); (Segmentation:26+ somites, RNA in situ); 2 more
- pes1 (pescadillo ribosomal biogenesis factor 1): (Pharyngula:Prim-15, RNA in situ) PMID:18687323; (Larval:Protruding-mouth, RNA in situ) PMID:22872088; 1 more
- bambia: (Segmentation:20-25 somites, RNA in situ); (Segmentation:26+ somites, RNA in situ); 1 more
- rdh10a: (Pharyngula:Prim-5, RNA in situ); (Segmentation:26+ somites, RNA in situ); 1 more
- pcdh18b: (Pharyngula:High-pec, RNA in situ) PMID:18415941
- ppp1r12a (protein phosphatase 1, regulatory subunit 12A): (Pharyngula:Prim-15, RNA in situ) PMID:18776143
- meis3: (Hatching:Long-pec, RNA in situ) PMID:17289013; (Pharyngula:Prim-5, RNA in situ) PMID:17289013
- furinb: (Hatching:Long-pec, RNA in situ) PMID:23935514; (Pharyngula:Prim-25, RNA in situ) PMID:23935514
- id:ibd2846: (Pharyngula:Prim-5, RNA in situ)
- gdnfa: (Pharyngula:Prim-5, RNA in situ) PMID:11237470
- pacsin3: (Segmentation:14-19 somites, RNA in situ); (Pharyngula:Prim-5, RNA in situ); 2 more
- eml2: (Gastrula:Shield, RNA in situ); (Gastrula:75%-epiboly, RNA in situ); 5 more
- tgfbr1a: (Hatching:Long-pec, RNA in situ) PMID:17911384; (Pharyngula:Prim-5, RNA in situ) PMID:17911384
- tgfbr1b: (Pharyngula:Prim-5, RNA in situ) PMID:17911384; (Hatching:Long-pec, RNA in situ) PMID:17911384
- men1: (Hatching:Long-pec, RNA in situ) PMID:10818209
- rasgef1ba: (Segmentation:26+ somites, RNA in situ); (Segmentation:20-25 somites, RNA in situ); 1 more
- sema3e: (Pharyngula:Prim-5, RNA in situ) PMID:19422817
- ptgs2a: (Segmentation:5-9 somites, RNA in situ) PMID:24530296
- colec12: (Pharyngula:Prim-5, RNA in situ)
- slc34a2a: (Hatching:Long-pec, RNA in situ) PMID:28542524; (Larval:Protruding-mouth, RNA in situ) PMID:28542524
- cldn15a: (Hatching:Long-pec, RNA in situ) PMID:18687323; (Segmentation:20-25 somites, RNA in situ); 5 more
- utp3: (Pharyngula:Prim-5, RNA in situ) PMID:30773582
- cxcl12b: (Segmentation:5-9 somites, RNA in situ) PMID:16129396; (Segmentation:14-19 somites, RNA in situ) PMID:16129396; 2 more
- prex1: (Gastrula:75%-epiboly, RNA in situ) PMID:22945937
- cse1l: (Larval:Protruding-mouth, RNA in situ) PMID:20933420
- fgfbp3: (Hatching:Long-pec, RNA in situ) PMID:29551495; (Pharyngula:Prim-25, RNA in situ) PMID:29551495
- tnfsf10l: (Segmentation:14-19 somites, RNA in situ) PMID:16888647
- fgfrl1b: (Segmentation:1-4 somites, RNA in situ); (Segmentation:1-4 somites, RNA in situ) PMID:17011755; 7 more
- septin9a: (Gastrula:Germ-ring, RNA in situ); (Gastrula:Bud, RNA in situ); 7 more
- cxcr4a (C-X-C motif chemokine receptor 4a): (Gastrula:90%-epiboly, RNA in situ); (Gastrula:50%-epiboly, RNA in situ); 8 more
- rab11a: (Pharyngula:Prim-5, RNA in situ) PMID:31884948; (Segmentation:20-25 somites, RNA in situ) PMID:31884948
- sfrp1a: (Segmentation:14-19 somites, RNA in situ) PMID:16545988
- raraa: (Gastrula:Bud, RNA in situ) PMID:17195188
- ptch2 (patched 2): (Pharyngula:Prim-25, RNA in situ) PMID:18436202; (Hatching:Pec-fin, RNA in situ) PMID:19422819
- ackr3b (atypical chemokine receptor 3b): (Gastrula:Germ-ring, RNA in situ); (Gastrula:75%-epiboly, RNA in situ); 4 more
- fzd5: (Segmentation:20-25 somites, RNA in situ) PMID:16246260
- dla: (Segmentation:14-19 somites, RNA in situ) PMID:17059815; (Pharyngula:Prim-5, RNA in situ) PMID:17059815; 2 more
- neurod1: (Segmentation:14-19 somites, RNA in situ) PMID:26845333; (Segmentation:5-9 somites, RNA in situ) PMID:17059815
- gadd45aa (growth arrest and DNA damage inducible alpha a): (Segmentation:20-25 somites, RNA in situ); (Pharyngula:Prim-5, RNA in situ) PMID:17369489; 3 more
- cers2a: (Segmentation:14-19 somites, RNA in situ)
- mcm5: (Larval:Protruding-mouth, RNA in situ) PMID:16721065
- ihha: (Pharyngula:Prim-5, RNA in situ) PMID:21925490
- tp73: (Segmentation:14-19 somites, RNA in situ)
- sox4b (SRY-box transcription factor 4b): (Segmentation:14-19 somites, RNA in situ)
- sb:cb653: (Pharyngula:Prim-5, RNA in situ); (Segmentation:20-25 somites, RNA in situ); 1 more
- tp53: (Pharyngula:Prim-25, RNA in situ) PMID:26225764
- ildr1b: (Segmentation:10-13 somites, RNA in situ) PMID:21255762; (Pharyngula:Prim-5, RNA in situ) PMID:21255762
- gli1: (Pharyngula:Prim-25, RNA in situ) PMID:12620981
- shhb: (Pharyngula:Prim-5, RNA in situ) PMID:22185793
- etv5a: (Gastrula:75%-epiboly, RNA in situ); (Gastrula:Shield, RNA in situ); 4 more
- hoxb1b (homeobox B1b): (Segmentation:20-25 somites, RNA in situ) PMID:8631251
- pth2ra: (Pharyngula:Prim-5, RNA in situ); (Segmentation:20-25 somites, RNA in situ); 1 more
- hoxb4a: (Pharyngula:Prim-5, RNA in situ); (Segmentation:26+ somites, RNA in situ); 1 more
- tafazzin: (Pharyngula:Prim-15, RNA in situ) PMID:16794186
- csrp1a: (Segmentation:20-25 somites, RNA in situ) PMID:17592114; (Segmentation:10-13 somites, RNA in situ) PMID:17592114; 1 more
- hand2: (Pharyngula:Prim-5, RNA in situ) PMID:17611226
- ass1: (Segmentation:5-9 somites, RNA in situ); (Segmentation:14-19 somites, RNA in situ)
- fgfr2: (Pharyngula:Prim-15, RNA in situ) PMID:17259985; (Pharyngula:Prim-5, RNA in situ) PMID:17942484
- pdgfaa: (Segmentation:14-19 somites, RNA in situ) PMID:28098558; (Segmentation:10-13 somites, RNA in situ) PMID:28098558
- rictorb: (Pharyngula:Prim-15, RNA in situ) PMID:17222402
- eif5a: (Hatching:Long-pec, RNA in situ) PMID:26299433
- nkx2-3: (Hatching:Long-pec, RNA in situ) PMID:17416673; (Hatching:Long-pec, RNA in situ) PMID:17576618
- cdx4: (Segmentation:20-25 somites, RNA in situ); (Segmentation:20-25 somites, RNA in situ) PMID:18234725; 7 more
- grna: (Pharyngula:Prim-5, RNA in situ) PMID:16277664
- rarab: (Gastrula:Bud, RNA in situ) PMID:16452093; (Gastrula:Bud, RNA in situ) PMID:17195188
- ptger4a: (Segmentation:5-9 somites, RNA in situ) PMID:24530296
- anxa4: (Segmentation:14-19 somites, RNA in situ) PMID:25176043
- lama5 (laminin subunit alpha 5): (Segmentation:20-25 somites, RNA in situ); (Pharyngula:Prim-5, RNA in situ); 1 more
- slc4a2b: (Pharyngula:Prim-5, RNA in situ); (Segmentation:20-25 somites, RNA in situ); 1 more
- aldh1a2: (Gastrula:Bud, RNA in situ) PMID:16452093
- nrarpa: (Segmentation:14-19 somites, RNA in situ)
- hhex: (Pharyngula:Prim-15, RNA in situ) PMID:31697936; (Pharyngula:Prim-5, RNA in situ) PMID:31697936; 2 more
- fras1: (Hatching:Pec-fin, RNA in situ) PMID:27265864; (Larval:Protruding-mouth, RNA in situ) PMID:27265864
- jag2b: (Pharyngula:Prim-25, RNA in situ) PMID:17059815
- hkdc1: (Pharyngula:Prim-5, RNA in situ); (Segmentation:20-25 somites, RNA in situ); 1 more
- nkx6-1: (Segmentation:5-9 somites, RNA in situ) PMID:20122912
- vgll4b: (Hatching:Long-pec, RNA in situ) PMID:29454044
- foxd3 (forkhead box D3): (Gastrula:Bud, RNA in situ) PMID:22057270; (Gastrula:Bud, RNA in situ) PMID:25605329
- hlx1: (Pharyngula:Prim-5, RNA in situ); (Segmentation:26+ somites, RNA in situ); 1 more
- enpep: (Segmentation:14-19 somites, RNA in situ)
- tagln2: (Segmentation:26+ somites, RNA in situ); (Pharyngula:Prim-5, RNA in situ); 1 more
- ly97.2: (Segmentation:5-9 somites, RNA in situ) PMID:30149151
- nkx2-5: (Segmentation:14-19 somites, RNA in situ) PMID:10985854
- cdx1b: (Segmentation:1-4 somites, RNA in situ) PMID:18234726; (Pharyngula:Prim-25, RNA in situ) PMID:18804112; 4 more
- nrp2b: (Pharyngula:Prim-5, RNA in situ)
- bmp7a: (Gastrula:75%-epiboly, RNA in situ) PMID:10662635; (Pharyngula:Prim-5, RNA in situ) PMID:10662635
- ins: (Pharyngula:Prim-5, RNA in situ) PMID:17059815; (Segmentation:14-19 somites, RNA in situ) PMID:17676975; 3 more
- her5: (Gastrula:Bud, RNA in situ) PMID:16871626
- gcga: (Pharyngula:Prim-5, RNA in situ) PMID:10495291; (Segmentation:14-19 somites, RNA in situ) PMID:10495291
- epcam: (Pharyngula:Prim-5, RNA in situ) PMID:23484855
- sall4: (Segmentation:20-25 somites, RNA in situ); (Segmentation:26+ somites, RNA in situ); 1 more
- grhl3: (Gastrula:Bud, RNA in situ) PMID:29242584; (Pharyngula:Prim-5, RNA in situ) PMID:24915580
- slc34a2b: (Hatching:Long-pec, RNA in situ) PMID:28542524; (Larval:Protruding-mouth, RNA in situ) PMID:28542524
- abcd4: (Pharyngula:Prim-5, RT-PCR) PMID:31113616
- tbx1: (Segmentation:1-4 somites, RNA in situ) PMID:19874812
- osr1: (Segmentation:14-19 somites, RNA in situ) PMID:18787069; (Segmentation:14-19 somites, RNA in situ) PMID:24722440; 1 more
- npnta: (Larval:Protruding-mouth, RNA in situ) PMID:27265864; (Hatching:Pec-fin, RNA in situ) PMID:27265864
- sox17: (Gastrula:90%-epiboly, RNA in situ) PMID:31362746; (Gastrula:90%-epiboly, RNA in situ) PMID:28658625; 68 more
- im:7138809 (im:7138809): (Segmentation:14-19 somites, RNA in situ)
- ccn2a: (Segmentation:26+ somites, RNA in situ) PMID:25313964
- gid8b: (Gastrula:Bud, RNA in situ); (Gastrula:Germ-ring, RNA in situ); 4 more
- ntrk2a: (Segmentation:5-9 somites, RNA in situ) PMID:29322524
- raptor: (Pharyngula:Prim-15, RNA in situ) PMID:17222402
- nr5a2: (Segmentation:14-19 somites, RNA in situ); (Segmentation:20-25 somites, RNA in situ) PMID:16162335; 2 more
- rspo3 (R-spondin 3): (Segmentation:20-25 somites, RNA in situ); (Segmentation:26+ somites, RNA in situ); 1 more
- nipsnap1: (Segmentation:5-9 somites, RNA in situ) PMID:30982665; (Pharyngula:Prim-5, RNA in situ) PMID:30982665
- fgf1a: (Segmentation:14-19 somites, RNA in situ) PMID:17219402
- mnx1: (Segmentation:1-4 somites, RNA in situ) PMID:21989909
- mixl1: (Gastrula:90%-epiboly, RT-PCR) PMID:17980025
- glis3: (Hatching:Long-pec, RNA in situ) PMID:31797737; (Pharyngula:Prim-5, RNA in situ) PMID:31797737
- dhps: (Hatching:Long-pec, RNA in situ) PMID:26299433
- idh1: (Gastrula:Germ-ring, RNA in situ); (Gastrula:90%-epiboly, RNA in situ); 4 more
- nkx6-2: (Segmentation:5-9 somites, RNA in situ) PMID:20122912
- nr2f1a: (Segmentation:1-4 somites, RNA in situ) PMID:22836912; (Segmentation:5-9 somites, RNA in situ) PMID:22836912
- col2a1a: (Segmentation:14-19 somites, RNA in situ) PMID:21723274; (Segmentation:10-13 somites, RNA in situ) PMID:9053309
- drd4b: (Segmentation:14-19 somites, RNA in situ) PMID:16764679
- nudt9 (nudix (nucleoside diphosphate linked moiety X)-type motif 9): (Segmentation:20-25 somites, RNA in situ); (Pharyngula:Prim-5, RNA in situ); 1 more
- foxa2: (Segmentation:20-25 somites, RNA in situ) PMID:10545242; (Segmentation:10-13 somites, RNA in situ) PMID:7687227; 34 more
- insrb: (Pharyngula:Prim-5, RNA in situ) PMID:26658317; (Segmentation:10-13 somites, RNA in situ) PMID:26658317
- smarcad1b: (Segmentation:20-25 somites, RNA in situ) PMID:34296799
- frem3: (Segmentation:20-25 somites, RNA in situ); (Segmentation:26+ somites, RNA in situ); 1 more
- grnb: (Pharyngula:Prim-5, RNA in situ) PMID:16277664

Further genes annotated to more specific terms (175):
abca1b, angpt1, apc, aplnra, arl6ip1, b3gnt7, bcam, brpf1, calr3b, calua, cavin2b, ccn1, cd59a, cdkl1, chl1a, cnmd, col11a1a, col15a1a, col15a1b, col18a1a, col27a1a, col8a1a, col9a1b, col9a2, col9a3,
copb2, cyp1d1, dag1, dapl1b.1, disp1, dlc, dmd, dnmt3bb.1, dusp6, edn1, efna5b, emilin3a, emilin3b, ephb4a, fbln2, fbn3, fgf3, fgf8a, fhl1b, fkbp10b, foxa, foxi1, frzb, fscn1a, fstl1a,
fthl27, fxyd3, fzd2, gjc4b, golgb1, hapln1a, hapln1b, hapln3, has3, hgfa, hoxa2b, hspa5, id1, igf2b, igfbp7, il17rd, im:7149055, inka1a, krt8, lamb1a, lamc1, lbr, llgl2, loxl1, lpar1,
manf, mapta, matn3b, matn4, met, mnx2b, msna, myl9a, n4bp2, ndnf, nkx2.4b, nkx3-2, npr3, nrip1b, nrp1a, ntd5, ntn1b, optc, pald1a, pax1b, pax2a, pax8, pcdh19, pdgfrb, pdia3,
pid1, plod2, plod3, prdm1a, pros1, ptgs1, ptmaa, ptprk, ptx3a, rap1b, rbp4, rbp7b, rcn3, ripply3, rock2b, rpl11, rpl12, rpl15, rpl18a, rpl19, rpl21, rpl23, rpl23a, rpl24, rpl27,
rpl28, rpl30, rpl34, rpl35a, rpl36, rpl37, rpl4, rpl6, rpl8, rpl9, rprma, rprmb, satb2, sb:cb113, sb:cb149, sb:cb166, sb:cb176, sb:cb338, sb:cb67, sb:cb743, sema3d, sema3fb, septin6, sesn3, sh3gl1b,
si:ch211-204c21.1, si:ch211-222l21.1, slit2, sox2, spon1a, spon2a, spon2b, st3gal3b, stra6l, sulf1, sulf2a, sult6b1, syvn1, tjp1a, tmed9, tmem88a, tmem88b, tncb, trip11, twist2, usp9, vegfc, vgll2a, vtg3, zgc:64022

Identifier: ZFA:0000017
Parent terms: is a anatomical entity; is a primary germ layer
Child terms with annotated genes: hypochord (145); pharyngeal endoderm (40); endodermal cell (40)
